Abnormal Lipid Metabolism MP:0013245
Mus musculus, Enrichr library MGI Mammalian Phenotype Level 4 2024

Set type: genes associated with a phenotype
Resource: http://www.informatics.jax.org/

Genes (18):
- Aldh3a2 (aldehyde dehydrogenase family 3, subfamily A2)
- Alkbh7 (alkB homolog 7)
- Bscl2 (BSCL2 lipid droplet biogenesis associated, seipin)
- Cyp4v3 (cytochrome P450, family 4, subfamily v, polypeptide 3)
- Dguok (deoxyguanosine kinase)
- Enho (energy homeostasis associated)
- Fmo5 (flavin containing monooxygenase 5)
- Ilrun (inflammation and lipid regulator with UBA-like and NBR1-like domains)
- Lpcat3 (lysophosphatidylcholine acyltransferase 3)
- Mocos (molybdenum cofactor sulfurase)
- Ndufa1 (NADH:ubiquinone oxidoreductase subunit A1)
- Nlrp3 (NLR family, pyrin domain containing 3)
- Phkb (phosphorylase kinase beta)
- Pm20d1 (peptidase M20 domain containing 1)
- Prdx3 (peroxiredoxin 3)
- Sar1b (secretion associated Ras related GTPase 1B)
- Sox17 (SRY (sex determining region Y)-box 17)
- Zfp750 (zinc finger protein 750)
